Organism: Homo sapiens
Source: Enrichr library Rare Diseases GeneRIF ARCHS4 Predictions
Set type: genes associated with a disease
Resource: https://www.ncbi.nlm.nih.gov/gene/about-generif

Genes (200):
ABCA7, ABCC1, ACIN1, ACSL1, ACTR2, ADAR, ADCY7, ADGRE2, ADIPOR1, ANK1, ANO6, ANXA11, AP5B1, ARAP1, ARHGAP4, ARHGAP45, ARHGEF2, ARRB2, ATP11B, ATP2A3, ATXN2L, BAZ2A, BCL2L1, BMP2K, BTK,
C11orf21, CCND3, CHST11, CMTR1, CREG1, CSF2RB, CTDSP1, CYTH1, DCAF15, DENND4B, DIAPH1, DNM2, DOCK11, DOCK2, DOCK8, EHBP1L1, EHD1, EIF2AK1, ELF4, ELL, EML3, ERMAP, ESYT2, FBRS, FBXO7,
FERMT3, FMNL1, FOXO4, FURIN, GAK, GATAD2A, GMIP, GNA13, GNAI2, GPSM3, GRAP2, GRK2, GRK6, GTPBP2, GYPC, HCK, HEMGN, HIRA, HK1, IGF2R, IKZF1, IL17RA, IRAK3, ISY1-RAB43, KDM2A,
KDM3B, KDM5C, KDM7A, KEL, KHNYN, KLF13, LCP1, LDB1, LILRB2, LYN, MAFG, MAN2A2, MAN2B1, MAP2K3, MAPKAPK2, MAX, MBNL1, MCL1, MGAT1, MOB3C, MPP1, MSN, MTPN, MYO1G, MYO9B,
NADK, NBEAL2, NCF2, NCKAP1L, NCOA4, NFE2, NFKB2, NOD2, NRROS, NUP153, NUP210, OGFR, PACSIN2, PBX2, PGD, PICALM, PIK3AP1, PIK3CG, PIK3R5, PIM1, PLCB2, PPP1R18, PPP6R1, PRKCD, PRMT2IP,
PSTPIP2, PTPN1, PTPRJ, R3HDM4, RAB35, RAPGEF1, RASA3, RBM38, RCOR1, RELT, REXO1, RHOG, RIN3, RNF169, RNF19B, RP11-488L18.4, RPS6KA1, SBNO2, SF1, SH3BP1, SLC25A37, SLC6A6, SLFN14, SMAP2, SMCR8,
SP1, SRRM2, STAT5A, STAT5B, STAT6, STK40, STOM, STX11, STXBP2, SUN2, SUPT6H, TAGLN2, TAL1, TBXAS1, TGFB1, TGOLN2, THEMIS2, TLN1, TLR2, TLR8, TMBIM1, TMEM127, TMEM140, TMEM164, TNFRSF1B,
TNIP1, TRAPPC10, TRAPPC14, TRIM10, TRIM25, TRIP12, TYK2, UBN1, UBR4, UBTF, UNC13D, UPF1, USP12, VASP, WDR1, WDR26, WDR81, WDTC1, WIPF1, XAB2, XK, XPO6, XPO7, ZDHHC5, ZNF592

Gene list: Di Guglielmo's syndrome
